Organism: Homo sapiens
Source: Enrichr library Rummagene signatures
Set type: gene sets mined from supplementary tables of open-access papers
Resource: https://rummagene.com/

Labelled up (1154):
A4GALT ABCA12 ABCA2 ABCA3 ABCC3 ABCG1 ABHD17C ABHD4 ABHD6 ABLIM1 ABLIM2 ABRACL ACACB ACADSB ACBD4 ACOT7 ACP5 ACP6 ACSL1 ACVR2B ADAM8 ADAMTS17 ADAMTSL4 ADAP1 ADAP2
ADCK2 ADD2 ADGRE2 ADGRE5 ADGRF4 ADGRG1 ADGRL1 ADM2 AFAP1L2 AFDN AGAP1 AGAP2 AGPAT3 AHR AIF1L AIFM2 AIG1 AKNA AKR1C1 AKR1C2 AKR1C3 AKR1C4 AKTIP ALAS1 ALDH3A2
ALDH3B2 ALDH4A1 ALOX12B ALOX15B AMOT ANGPTL4 ANKRD22 ANKRD65 ANO1 AP1S3 AP3M1 APH1B APOBEC3B APOBEC3D APOBEC3F APOBEC3G APOBEC3H AQP3 AQP9 ARAP2 ARFGEF3 ARHGAP27 ARHGAP44 ARHGEF10 ARHGEF10L
ARHGEF16 ARHGEF37 ARHGEF4 ARL4A ARL8A ARRB2 ARRDC1 ARRDC4 ARSG ARVCF ASAH1 ASNS ASPNAT ASRGL1 ASS1 ATG4D ATL2 ATP2C2 ATP6V0A1 ATP6V0E2 ATP6V1B2 ATP8B1 ATP8B3 ATP9A ATPAF1
AVPI1 B3GNT3 B4GALNT2 B4GAT1 BAG2 BAG3 BARX2 BBOX1 BCAM BCL2L11 BEX1 BEX2 BICD2 BICDL2 BID BIK BIRC3 BLNK BLTP3A BMP8A BMP8B BNIP3L BNIPL BRI3 BRWD1
BSPRY BTF3L4 BUB1B-PAK6 C1GALT1C1 C1QTNF6 C2CD2L CA10 CA12 CA2 CAAP1 CAB39 CACNG4 CADM4 CALB2 CALHM5 CALML3 CALML5 CAMK2B CAMKK1 CAMSAP1 CAMSAP3 CAPN8 CAPNS2 CARD11 CARHSP1
CARMIL2 CASP4 CASP5 CAST CASTOR1 CASZ1 CAVIN2 CBLC CBX6 CBX7 CCDC106 CCDC125 CCDC88C CCNA1 CCND1 CCNG2 CCNJL CD24 CD46 CD55 CDH2 CDK5R1 CDK7 CDSN CEBPA
CELF2 CELSR2 CEMIP CENPV CERS4 CFAP251 CFAP298 CFAP300 CFB CFD CFLAR CGN CHMP4C CHRNB1 CHST5 CHST6 CHST7 CIAO2B CIART CIDEA CKB CLDN1 CLDN4 CLDN7 CLIC3
CLIP2 CLIP4 CLMN CLN3 CLSTN3 CLTB CLU CMIP CMTM4 CMTM7 CMTM8 CNKSR2 CNNM3 COBL COCH COL13A1 COL18A1 COL4A3 COPS8 COQ8A CORO2B COX7C CPNE7 CPT1A CPTP
CPVL CRACR2B CRAT CRB3 CRCT1 CREG1 CRELD1 CRISPLD2 CRTC1 CRYBG2 CRYL1 CSPG5 CST6 CSTA CSTB CTC1 CTNNBIP1 CTSD CTSH CTXN1 CXADR CXCL16 CXCR2 CYB561 CYB5A
CYB5R5 CYFIP2 CYP24A1 CYSRT1 CYSTM1 DAG1 DBNDD1 DBP DCDC2 DDAH1 DEAF1 DEGS2 DENND11 DENND1C DENND4C DERL3 DHRS3 DHTKD1 DKK4 DLG3 DMPK DMTN DNAH2 DNAJA4 DNAJC6
DNER DNMBP DOCK9 DOP1B DPP4 DSC2 DSG1 DST DUSP10 DUSP4 DUSP6 DYSF E2F2 E2F5 ECH1 ECHDC2 EFCAB12 EFNA3 EFR3B EGR1 EHF EIF1AX EIF1AY EIF4E3 ELFN2
ELL3 ELOVL7 EMC10 EML5 EML6 ENO2 ENPP4 ENSA ENTPD2 ENTPD3 ENTPD6 ENTREP1 EOMES EPAS1 EPB41L4A EPB41L5 EPCAM EPHB2 EPHX3 EPHX4 EPN3 EPPK1 EPS8 EPS8L1 EPS8L2
ERBB3 EREG ERICH5 ERMP1 ESPN ESRP1 ESRP2 ETV1 EVPL EXOC3 EXOC6 EZR FA2H FADS3 FAM107B FAM110C FAM221A FAM241B FAM25A FAM25C FAM25G FARP1 FBLN2 FBXL14 FBXL16
FBXO25 FCGRT FCSK FGF11 FGF2 FGFBP3 FGFR3 FHOD3 FIG4 FLNB FLNC FLOT2 FMNL1 FN3K FNBP1L FOS FOXA2 FOXE1 FOXN1 FOXQ1 FRMD5 FRY FTH1 FUCA1 FUT2
FUT2BP FUT4 FXR2 FXYD3 FYCO1 FZD5 FZD6 FZD7 GAB2 GAB4 GAD1 GAS2L3 GATM GCA GCFC2 GCH1 GCHFR GCLC GDPGP1 GET4 GGT1 GGT2P GGT3P GGT6 GGTLC1
GGTLC2 GGTLC3 GIT1 GJB4 GJB6 GK5 GLB1L2 GLDC GLRB GLS2 GLTP GLUD1 GLUD2 GNE GOLPH3L GOLT1A GPD1L GPM6B GPNMB GPR160 GPR37 GPRC5A GPX2 GPX3 GRAMD2A
GRAMD4 GRB7 GRHL1 GRHL2 GRHL3 GRTP1 GSAP GSDMA GSE1 GSR GSTP1 HAGH HAS3 HBEGF HCAR2 HCAR3 HDDC3 HES2 HES5 HES6 HES7 HID1 HINT3 HK2 HOOK1
HOXA10 HOXD9 HPCAL1 HR HS3ST2 HSBP1L1 HSD11B1 HSD11B2 HSD17B2 HSD17B7 HSD17B8 HSD3B7 HSH2D HSPA2 HSPA4L HTR1D HTRA1 ICA1 ICAM1 ID1 IDS IER2 IER3 IFITM2 IFITM3
IGFBP3 IGFN1 IGSF9 IGSF9B IL18 IL1B IL1R2 IL1RN IL20RA IL36G IL36RN IL7 ILDR1 IMPA1 IMPA2 INA INAVA IQANK1 IQCB1 IRF2BP2 IRF5 IRF6 IRS2 ISM1 ISYNA1
ITGB2 ITGB4 ITGBL1 IVD IVL JADE1 JTB KCNH3 KCNJ11 KCNMA1 KCNN4 KDSR KHK KIAA1671 KIAA1958 KIF13B KIFC2 KIT KLF4 KLHL2 KLHL24 KLHL26 KLHL36 KLK10 KLK11
KLK13 KLK5 KLK6 KLK7 KLK8 KLK9 KLRG2 KPRP KRT15 KRT16 KRT18 KRT6A KRT6B KRT6C KRT75 KRT8 KRT80 KRTDAP KSR2 KYAT1 LACC1 LAMP3 LARGE2 LARP1B LAT2
LCE3A LCE3B LCE3C LCE3D LCE3E LCN2 LGALS7 LGALS7B LGALS8 LGALS9 LGALS9B LGALS9C LGR4 LIF LIPE LIPG LIPH LLGL2 LMO7 LMTK2 LNX1 LOXL1 LRAT LRATD1 LRATD2
LRPPRC LRRC20 LRRC4 LRRC8A LRRC8B LSR LTBP3 LURAP1L LY6D LYPD3 LYPD5 LYSMD2 MAB21L4 MACC1 MAFB MAFK MAL2 MAML3 MAN2A2 MANSC1 MAP1S MAP2 MAP2K1 MAP3K5 MAP7D2
MAPK13 MARCHF2 MARVELD3 MAST4 MBP MCL1 MCOLN2 MCRIP2 MCTP1 MCUB ME2 MEIOB MEIOC METRNL MFSD6 MFSD6L MGAT4A MGST1 MICA MICB MIF4GD MINDY1 MIOS MISP MITF
MKNK1 MMP11 MMP15 MMRN2 MOAP1 MOB3C MOCOS MPP7 MPST MPV17L MROH6 MSANTD4 MSLN MTHFD2L MTSS1 MTUS1 MUC1 MUC3A MUC3B MXD1 MXI1 MYCBPAP MYCL MYCLP1 MYH14
MYO5B MYO5C NADSYN1 NAGS NALCN NBEAL2 NCOA7 NDRG1 NEBL NECTIN4 NEFH NEIL1 NET1 NEURL1B NFASC NFATC2 NFATC4 NGFR NIBAN1 NIPA1 NIPAL4 NIPSNAP1 NLRP10 NLRP2 NLRP7
NLRX1 NMNAT3 NMU NOS1 NOXA1 NPDC1 NPEPPS NPNT NPTX1 NR1D1 NR1D2 NR2F6 NR4A1 NRARP NRK NRXN3 NSUN7 NT5DC3 NTSR1 NUCB2 NUDT14 NUP210 NUPR1 NWD1 OCLN
ODC1 OLA1 OLFML2A OSBP2 OSBPL2 OVOL1 OVOL2 OXTR P4HTM PACS2 PACSIN1 PADI1 PADI2 PADI3 PAK6 PALD1 PARD3B PARD6A PARD6B PARM1 PARP4 PCBD1 PCCB PCDH1 PCGF5
PCM1 PCSK6 PDGFB PDRG1 PER3 PERP PEX1 PGAM5 PGF PGPEP1 PHACTR3 PHF10 PHLDA1 PHLDA2 PHYHIP PICK1 PIM1 PIP4P1 PITPNC1 PKN1 PKP1 PLA2G3 PLA2G4D PLA2G4E PLA2G4F
PLAAT3 PLAT PLAUR PLB1 PLCH2 PLEKHA3 PLEKHA6 PLEKHA7 PLEKHB1 PLEKHG6 PLEKHH1 PLEKHH3 PLLP PLPP2 PLS1 PM20D2 PMAIP1 PNCK PNMA2 PNMA8A PNPLA8 POC1B PODXL PODXL2 POLL
POLR3E PPA1 PPFIBP2 PPL PPP1R26 PPP1R9A PPP2R2C PPP2R5A PRDX5 PRKAA2 PRKCH PRKX PRKY PRODH PROM2 PRR15 PRR36 PRRG4 PRSS1 PRSS16 PRSS2 PRSS22 PRSS3 PRSS3P2 PRSS8
PRXL2A PSEN2 PSTPIP1 PTGES PTHLH PTK6 PTTG1 PTTG2 PTTG3P PXYLP1 PYGB QPCT RAB11FIP1 RAB11FIP3 RAB17 RAB19 RAB25 RAB27B RAB36 RAB38 RAB3B RAB3D RAB3IP RAB40C RABGGTA
RALGAPA2 RALGPS1 RANBP9 RAPGEF4 RAPGEF5 RAPGEFL1 RASEF RASIP1 RASSF10 RASSF5 RBM38 RBM47 RBP7 REEP1 REEP2 REEP3 REEP6 REPIN1 RETREG1 RGL3 RGS16 RGS2 RHCG RHOF RHOV
RHPN1 RHPN2 RHPN2P1 RINL RIPK2 RIPK3 RNF166 RNF182 RNF208 RNF44 RNFT2 RNPEPL1 RPL13A RPS6KA2 RPS6KL1 RRAD RTKN2 RTN3 RTN4RL2 RWDD2A RYR1 S100A6 S100A8 S100A9 SACK1B
SACK1C SALL2 SAMD10 SAMD12 SAPCD2 SARM1 SAT1 SATB1 SBF1 SBK1 SBSN SCAMP2 SCAPER SCCPDH SCEL SCG5 SCN9A SCNN1A SEC11C SEC23B SECTM1 SEL1L3 SEMA3A SEMA3B SEMA4D
SERAC1 SERPINB1 SERPINB13 SERPINB3 SERPINB4 SERPINB8 SERPINB9 SERPINF1 SERTAD4 SFXN4 SGPP2 SH2D4A SH3BGRL2 SH3GLB2 SH3YL1 SHANK2 SHC4 SHTN1 SIGIRR SIK1 SINHCAF SIPA1L3 SLAIN1 SLC10A6 SLC12A6
SLC15A1 SLC16A3 SLC17A5 SLC1A4 SLC20A1 SLC20A2 SLC22A23 SLC25A10 SLC25A19 SLC25A23 SLC25A4 SLC27A2 SLC29A2 SLC2A1 SLC2A14 SLC2A3 SLC31A2 SLC38A2 SLC39A10 SLC43A3 SLC44A2 SLC44A3 SLC44A4 SLC45A4 SLC46A1
SLC46A3 SLC48A1 SLC4A11 SLC67A1 SLC6A14 SLC6A6 SLC7A4 SLC9A7 SLCO4A1 SLFN11 SLFN13 SLPI SMAP1 SMDT1 SMIM22 SMIM3 SMOC1 SMOC2 SMPDL3B SNAI2 SNCA SNX1 SNX10 SORBS2 SORT1
SOWAHB SOX6 SOX7 SPATA2L SPATA6L SPIDR SPINK5 SPINT2 SPNS2 SPPL3 SPRR1A SPRR1B SPRR3 SPRY1 SPSB3 SPTBN2 SQOR SQSTM1 SRGN SRMS SRPX2 SSX2IP ST3GAL3 ST6GALNAC2 STAMBPL1
STAU2 STC2 STEAP4 STK26 STOM STRBP STX19 STXBP1 SULT1A1 SULT1A2 SULT1A3 SULT1A4 SULT2B1 SUMF1 SVIP SYF2 SYK SYNE2 SYNGR2 SYNGR3 SYNM TACSTD2 TARBP1 TBC1D30 TBC1D4
TBC1D8 TCEA3 TDRKH TDRP TEC TERF2IP TFAP2A TFAP2C TFCP2L1 TFPI2 TGFBRAP1 TGIF1 TGM1 THBD THEM6 TICAM1 TLCD4 TLL2 TM4SF1 TM7SF2 TM7SF3 TMC4 TMC5 TMEM106B TMEM106C
TMEM125 TMEM139 TMEM14A TMEM170A TMEM170B TMEM184A TMEM229B TMEM265 TMEM45B TMEM62 TMEM63A TMEM79 TMEM86A TMOD2 TMPRSS11E TMPRSS13 TMPRSS4 TMTC1 TNFAIP2 TNNI3 TNS4 TOB1 TOM1L1 TPD52 TPD52L1
TPP1 TPPP TPRN TPT1 TPT1P8 TRAP1 TRAPPC9 TRIM2 TRIM29 TRIM8 TRNP1 TRPT1 TRPV3 TSPAN1 TSPAN15 TSPYL5 TST TSTD1 TTC39A TTC9 TUBB3 TUT4 TXNIP TYSND1 UBALD1
UBE2H UBXN2B UCHL1 UCP2 UGCG ULK3 UNC13B UNC93B1 UPK1B UPK2 UPP1 USP2 USP53 VAMP2 VAV1 VEGFA VGLL1 VIM VLDLR VPS13A VPS13C VSIG10 VSIR VWA2 VWA5A
WDR31 WDR35 WDSUB1 WDTC1 WEE1 WFDC5 WNK2 WNT7B WNT9A WRAP73 XDH XK YIPF6 ZBTB48 ZBTB7B ZDHHC2 ZDHHC21 ZDHHC23 ZEB1 ZFAND6 ZFYVE28 ZMIZ2 ZNF182 ZNF185 ZNF48
ZNF664 ZNF750 ZSWIM4 ZXDC

Gene set: PMC6719800-NIHMS1538149-supplement-2.xlsx-E 2-PCPA UP GENES-GeneName
Study: PMC6719800
